KMT2C
Homo sapiens, miEAA, TransmiR Transcription factors precursor

microRNAs (133):
- hsa-let-7c
- hsa-let-7i
- hsa-mir-10396a
- hsa-mir-11401
- hsa-mir-1178
- hsa-mir-1203
- hsa-mir-12118
- hsa-mir-12122
- hsa-mir-12136
- hsa-mir-1251
- hsa-mir-1252
- hsa-mir-125b-2
- hsa-mir-1266
- hsa-mir-1278
- hsa-mir-1282
- hsa-mir-1287
- hsa-mir-1290
- hsa-mir-1469
- hsa-mir-151a
- hsa-mir-153-2
- hsa-mir-181a-1
- hsa-mir-181b-1
- hsa-mir-1910
- hsa-mir-203a
- hsa-mir-203b
- hsa-mir-21
- hsa-mir-28
- hsa-mir-301a
- hsa-mir-3128
- hsa-mir-3145
- hsa-mir-3150a
- hsa-mir-3150b
- hsa-mir-3151
- hsa-mir-3165
- hsa-mir-3175
- hsa-mir-3193
- hsa-mir-3194
- hsa-mir-320b-1
- hsa-mir-3621
- hsa-mir-3622a
- hsa-mir-3622b
- hsa-mir-3648-2
- hsa-mir-3657
- hsa-mir-365a
- hsa-mir-378h
- hsa-mir-3913-2
- hsa-mir-3935
- hsa-mir-3936
- hsa-mir-4252
- hsa-mir-4256
- hsa-mir-4259
- hsa-mir-4292
- hsa-mir-4328
- hsa-mir-4436b-1
- hsa-mir-4450
- hsa-mir-4451
- hsa-mir-4472-2
- hsa-mir-4485
- hsa-mir-4505
- hsa-mir-4506
- hsa-mir-4513
- hsa-mir-454
- hsa-mir-4648
- hsa-mir-4654
- hsa-mir-4668
- hsa-mir-4669
- hsa-mir-4695
- hsa-mir-4708
- hsa-mir-4756
- hsa-mir-4760
- hsa-mir-4761
- hsa-mir-4771-2
- hsa-mir-4789
- hsa-mir-4802
- hsa-mir-5009
- hsa-mir-5087
- hsa-mir-5093
- hsa-mir-5094
- hsa-mir-5188
- hsa-mir-548ah
- hsa-mir-548ap
- hsa-mir-548d-1
- hsa-mir-548s
- hsa-mir-548v
- hsa-mir-548z
- hsa-mir-550a-1
- hsa-mir-550a-2
- hsa-mir-550b-1
- hsa-mir-550b-2
- hsa-mir-554
- hsa-mir-559
- hsa-mir-5684
- hsa-mir-5692b
- hsa-mir-5698
- hsa-mir-5705
- hsa-mir-5707
- hsa-mir-582
- hsa-mir-589
- hsa-mir-595
- hsa-mir-6070
- hsa-mir-6075
- hsa-mir-6076
- hsa-mir-612
- hsa-mir-6125
- hsa-mir-623
- hsa-mir-635
- hsa-mir-643
- hsa-mir-6499
- hsa-mir-6513
- hsa-mir-6529
- hsa-mir-661
- hsa-mir-6730
- hsa-mir-6737
- hsa-mir-675
- hsa-mir-6766
- hsa-mir-6769b
- hsa-mir-6773
- hsa-mir-6775
- hsa-mir-6787
- hsa-mir-6810
- hsa-mir-6814
- hsa-mir-6829
- hsa-mir-6844
- hsa-mir-6878
- hsa-mir-6889
- hsa-mir-7159
- hsa-mir-8082
- hsa-mir-937
- hsa-mir-942
- hsa-mir-9898
- hsa-mir-9902-1
- hsa-mir-9902-2
- hsa-mir-99a
